Organism: Homo sapiens
Source: Gene Ontology annotations
Aspect: biological process
Evidence codes: IEA electronic annotation

Genes annotated directly: involved in, IEA (10):
FAH, GSTZ1, HPD, HPDL, IL4I1, PAH, TAT, TH, TPH1, TPH2

Further genes annotated to more specific terms (20):
ACMSD AFMID AMDHD1 CARNMT1 CARNS1 HAAO HAL HDC HGD HNMT IDO1 IDO2 KMO KYNU NADSYN1 NMNAT2 PCBD1 QPRT TDO2 UROC1

GO term: aromatic amino acid metabolic process
The chemical reactions and pathways involving aromatic amino acid family, amino acids with aromatic ring (phenylalanine, tyrosine, tryptophan).
Identifier: GO:0009072
Synonyms: aromatic amino acid family metabolic process; aromatic amino acid family metabolism
Parent terms: is a amino acid metabolic process; is a carboxylic acid metabolic process
Child terms with annotated genes: aromatic amino acid biosynthetic process (2); aromatic amino acid catabolic process (22); 'de novo' NAD+ biosynthetic process from L-tryptophan (9)
